very-long-chain (3R)-3-hydroxyacyl-CoA dehydratase activity
Canis lupus familiaris, Gene Ontology annotations

Catalysis of the reaction: a very-long-chain (3R)-3-hydroxyacyl-CoA = H2O + a very-long-chain (2E)-enoyl-CoA. This reaction is the third (dehydration) step of the four-step fatty acid elongation cycle in the endoplasmic reticulum that extends fatty acids of C-16 or longer with an additional 2-C unit.

Identifier: GO:0102158
Synonyms: very-long-chain 3-hydroxyacyl-CoA dehydratase activity
Parent terms: is a (2E)-enoyl-CoA hydratase activity
Aspect: molecular function
Evidence codes: IEA electronic annotation; ISS sequence or structural similarity

Genes annotated directly (4):
- HACD1 (3-hydroxyacyl-CoA dehydratase 1): enables, IEA; ISS
- HACD2 (3-hydroxyacyl-CoA dehydratase 2): enables, IEA
- HACD4 (3-hydroxyacyl-CoA dehydratase 4): enables, IEA
- HACD3 (3-hydroxyacyl-CoA dehydratase 3): enables, IEA
